Organism: Homo sapiens
Source: Gene Ontology annotations
Aspect: biological process
Evidence codes: ISS sequence or structural similarity

Genes annotated directly (1):
- NEDD9 (neural precursor cell expressed, developmentally down-regulated 9): involved in, ISS

Further genes annotated to more specific terms (16):
CXCL13, OXSR1, STK39, WNK1, CCL3, CCL7, ADAM17, PTK2B, S100A7, CCL5, CCL4, XCL1, ADAM10, WNT5A, CCL21, CCR2

GO term: positive regulation of lymphocyte chemotaxis
Any process that activates or increases the frequency, rate or extent of lymphocyte chemotaxis.
Identifier: GO:0140131
Parent terms: is a positive regulation of leukocyte chemotaxis; is a regulation of lymphocyte chemotaxis; is a positive regulation of lymphocyte migration
Regulates: positively regulates lymphocyte chemotaxis
Child terms with annotated genes: positive regulation of T cell chemotaxis (12); positive regulation of natural killer cell chemotaxis (5); positive regulation of B cell chemotaxis (2)
